dgcr8
Homo sapiens, Harmonizome dataset GeneRIF Biological Term Annotations

DGCR8 microprocessor complex subunit. This gene encodes a subunit of the microprocessor complex which mediates the biogenesis of microRNAs from the primary microRNA transcript. The encoded protein is a double-stranded RNA binding protein that functions as the non-catalytic subunit of the microprocessor complex. This protein is required for binding the double-stranded RNA substrate and facilitates cleavage of the RNA by the ribonuclease III protein, Drosha. Alternate splicing results in multiple transcript variants. [provided by RefSeq, Jun 2010] (NCBI Entrez Gene Database, 54487)

Set type: biological term
Association: gene-biological term associations from literature-supported statements describing functions of genes
Measurement: association by literature curation

Genes (13):
- AGO1 (argonaute RISC component 1)
- AGO2 (argonaute RISC catalytic component 2)
- AURKB (aurora kinase B)
- DGCR8 (DGCR8 microprocessor complex subunit)
- DROSHA (drosha ribonuclease III)
- HDAC1 (histone deacetylase 1)
- MIR409 (microRNA 409)
- PRKRA (protein activator of interferon induced protein kinase EIF2AK2)
- SOX3 (SRY-box transcription factor 3)
- SRY (sex determining region Y)
- TARBP1 (tRNA guanosine 2 -O-methyltransferase TARBP1)
- TFCP2 (transcription factor CP2)
- TP63 (tumor protein p63)
